Organism: Danio rerio
Source: Alliance of Genome Resources curated wild-type expression
Aspect: zebrafish anatomy

Genes expressed here (44):
- ache (acetylcholinesterase (Yt blood group)): (Pharyngula:Prim-5, RNA in situ) PMID:11016933
- atl1 (atlastin GTPase 1): (Segmentation:26+ somites, RNA in situ) PMID:20935645
- atp6v0cb (ATPase H+ transporting V0 subunit cb): (Segmentation:10-13 somites, RNA in situ) PMID:20839327
- chata (choline O-acetyltransferase a): (Pharyngula:Prim-5, RNA in situ) PMID:25231761
- dla (deltaA): (Pharyngula:Prim-5, RNA in situ); (Segmentation:1-4 somites, RNA in situ) PMID:9425133; 2 more
- elavl3 (ELAV like RNA binding protein 3): (Segmentation:1-4 somites, RNA in situ) PMID:15581883; (Segmentation:1-4 somites, RNA in situ) PMID:20839327; 1 more
- esrrb (estrogen related receptor beta): (Pharyngula:Prim-25, RNA in situ) PMID:15876195
- esrrga (estrogen related receptor gamma a): (Pharyngula:Prim-25, RNA in situ) PMID:15876195
- fignl1 (fidgetin like 1): (Segmentation:14-19 somites, immunohistochemistry) PMID:29535193; (Segmentation:26+ somites, immunohistochemistry) PMID:29535193
- flot1a (flotillin 1a): (Pharyngula:Prim-15, RNA in situ) PMID:15690489; (Segmentation:20-25 somites, RNA in situ) PMID:15690489; 3 more
- flot2a (flotillin 2a): (Segmentation:26+ somites, RNA in situ) PMID:15690489; (Segmentation:14-19 somites, RNA in situ) PMID:15690489; 3 more
- gad1b (glutamate decarboxylase 1b): (Pharyngula:Prim-5, RNA in situ) PMID:39845513
- grna (granulin a): (Pharyngula:Prim-5, immunohistochemistry) PMID:20946666
- insm1a (INSM transcriptional repressor 1a): (Pharyngula:Prim-5, RNA in situ) PMID:16487754
- insm1b (INSM transcriptional repressor 1b): (Pharyngula:Prim-5, RNA in situ) PMID:16487754; (Segmentation:1-4 somites, RNA in situ) PMID:16487754
- irx3a (iroquois homeobox 3a): (Segmentation:10-13 somites, RNA in situ) PMID:15580554; (Segmentation:5-9 somites, RNA in situ) PMID:15580554
- isl1a (ISL LIM homeobox 1a): (Segmentation:14-19 somites, RNA in situ) PMID:17376808; (Segmentation:14-19 somites, RNA in situ) PMID:11566855; 39 more
- isl2a (ISL LIM homeobox 2a): (Pharyngula:Prim-5, RNA in situ) PMID:11566854; (Pharyngula:Prim-5, RNA in situ) PMID:24595292; 22 more
- lhx3 (LIM homeobox 3): (Segmentation:10-13 somites, immunohistochemistry) PMID:9441677; (Pharyngula:Prim-5, immunohistochemistry) PMID:16672347; 4 more
- lhx4 (LIM homeobox 4): (Segmentation:14-19 somites, immunohistochemistry) PMID:25231761; (Pharyngula:Prim-5, immunohistochemistry) PMID:25231761
- mc4r (melanocortin 4 receptor): (Larval:Days 7-13, RNA in situ) PMID:32976803; (Larval:Days 14-20, RNA in situ) PMID:32976803
- met (MET proto-oncogene, receptor tyrosine kinase): (Segmentation:26+ somites, RNA in situ) PMID:18664287; (Pharyngula:Prim-5, RNA in situ) PMID:18664287
- mnx1: (Segmentation:10-13 somites, RNA in situ) PMID:23122226; (Segmentation:26+ somites, RNA in situ) PMID:23122226; 3 more
- neurog1 (neurogenin 1): (Pharyngula:Prim-15, RNA in situ); (Pharyngula:Prim-25, RNA in situ); 3 more
- nfasca (neurofascin homolog (chicken) a): (Segmentation:5-9 somites, RNA in situ); (Segmentation:10-13 somites, RNA in situ); 1 more
- nkx2.2a (NK2 homeobox 2a): (Pharyngula:Prim-5, RNA in situ) PMID:32680935; (Hatching:Long-pec, RNA in situ) PMID:32680935; 2 more
- nkx6-1 (NK6 homeobox 1): (Pharyngula:Prim-5, RNA in situ) PMID:29651232
- nrp1a (neuropilin 1a): (Segmentation:26+ somites, RNA in situ) PMID:16452100; (Pharyngula:Prim-25, RNA in situ) PMID:17699608; 4 more
- olfm2a (olfactomedin 2a): (Pharyngula:Prim-5, RNA in situ) PMID:18037275; (Segmentation:20-25 somites, RNA in situ) PMID:18037275; 1 more
- olig2 (oligodendrocyte lineage transcription factor 2): (Segmentation:20-25 somites, RNA in situ) PMID:17507415; (Segmentation:14-19 somites, RNA in situ) PMID:15833916; 8 more
- pcdh18b (protocadherin 18b): (Pharyngula:Prim-5, RNA in situ) PMID:24371087
- plxna3 (plexin A3): (Pharyngula:Prim-5, RNA in situ) PMID:17699608; (Pharyngula:Prim-25, RNA in situ) PMID:17699608
- plxna4 (plexin A4): (Pharyngula:Prim-25, RNA in situ) PMID:17699608
- pnx (posterior neuron-specific homeobox): (Segmentation:1-4 somites, RNA in situ) PMID:12642490
- prune2 (prune homolog 2 with BCH domain): (Pharyngula:Prim-5, RNA in situ) PMID:28300657
- ret (ret proto-oncogene receptor tyrosine kinase): (Segmentation:14-19 somites, RNA in situ) PMID:10357894
- sall1a (spalt-like transcription factor 1a): (Segmentation:26+ somites, RNA in situ) PMID:12590351
- scn8aa (sodium channel, voltage gated, type VIII, alpha subunit a): (Pharyngula:Prim-5, RNA in situ) PMID:11410161
- sema3e (sema domain, immunoglobulin domain (Ig), short basic domain, secreted, (semaphorin) 3E): (Pharyngula:Prim-5, RNA in situ) PMID:19422817; (Segmentation:14-19 somites, RNA in situ) PMID:19422817
- sp8a (sp8 transcription factor a): (Pharyngula:Prim-25, RNA in situ); (Pharyngula:Prim-15, RNA in situ); 3 more
- stat3 (signal transducer and activator of transcription 3 (acute-phase response factor)): (Pharyngula:Prim-5, immunohistochemistry) PMID:16729994
- thsd7aa (thrombospondin, type I, domain containing 7Aa): (Pharyngula:Prim-5, RNA in situ) PMID:27484901
- ucn1 (urocortin 1): (Pharyngula:Prim-5, RNA in situ) PMID:20533356; (Segmentation:20-25 somites, RNA in situ) PMID:20533356
- znf488 (zinc finger protein 488): (Hatching:Long-pec, RNA-seq) PMID:32680935; (Pharyngula:Prim-5, RNA in situ) PMID:32680935; 2 more

Further genes annotated to more specific terms (11):
dcc, dscama, epb41l3a, gfra1b, inab, mnx2a, mnx2b, olig4, prdm14, sema5a, syt2b

Structure: primary motor neuron
Motor neurons that arise during the first day of development.  Primary motoneurons have larger diameter cell bodies and axons than secondary motoneurons and are positioned more dorsally and medially than secondary motoneurons. Primary motoneurons are present in a single bilateral pair of clusters in each spinal segment and innervate axial muscle fibers in the corresponding pair of myotomes. Axons make a conspicuous loop around the Mauthner axon before entering the ventral root.
Identifier: ZFA:0009244
Synonyms: primary motoneuron
Parent terms: is a motor neuron; is a primary neuron
Child terms with annotated genes: MiP motor neuron (9); RoP motor neuron (7); VaP motor neuron (10); CaP motoneuron (19)
